# aldehyde dehydrogenase (NADP+) activity

Organism: Escherichia coli K-12
Source: Gene Ontology annotations
Aspect: molecular function
Evidence codes: EXP inferred from experiment; IEA electronic annotation

Catalysis of the reaction: an aldehyde + NADP+ + H2O = an acid + NADPH + H+.

Genes annotated directly (2):
- puuC (gamma-glutamyl-gamma-aminobutyraldehyde dehydrogenase): enables, EXP PMID:15590624; EXP PMID:18668238; IEA
- aldB (aldehyde dehydrogenase B): enables, EXP PMID:15659684; IEA

Further genes annotated to more specific terms (2):
gabD, sad

Identifier: GO:0033721
Parent terms: is a aldehyde dehydrogenase [NAD(P)+] activity
Child terms with annotated genes: succinate-semialdehyde dehydrogenase (NADP+) activity (2); glutarate-semialdehyde dehydrogenase (NADP+) activity (1); acetaldehyde dehydrogenase (NADP+) activity (1)
